Muggenthaler-Chowdhury-Chioza syndrome
Mus musculus, Alliance of Genome Resources disease annotations

A syndrome characterized by craniofacial dysmorphism, most consistently hypertelorism and a broad flat nose, myopia, and variable additional features including congenital cardiac anomalies, orofacial clefting, and hearing loss that has material basis in homozygous or compound heterozygous mutation in the HYAL2 gene on chromosome 3p21.

Identifier: DOID:0070805
Synonyms: FRONTONASAL DYSPLASIA AND MYOPIA WITH OR WITHOUT CARDIAC MALFORMATION AND CLEFT LIP/PALATE; HYAL2-RELATED DISORDER; MCCS
Parent terms: is a autosomal recessive disease; is a syndrome
Evidence codes: IEA electronic annotation

Associated genes (1):
- Hyal2 (hyaluronoglucosaminidase 2): implicated via orthology, IEA based on HYAL2 (Hsa)
